# Acvr1

Organism: Rattus norvegicus
Source: miEAA, miRTarBase mature

microRNAs (7):
- rno-miR-382-5p
- rno-miR-130a-3p
- rno-miR-30e-5p
- rno-miR-30b-5p
- rno-miR-30c-5p
- rno-miR-290
- rno-miR-30a-5p
